FAM224A (family with sequence similarity 224 member A)
Homo sapiens, LncTarD

Positively regulated targets (1):
- ZNF143 (zinc finger protein 143): Malignant glioma, ceRNA(miR-590-3p), cell proliferation(+);cell migration(+);apoptosis process(-);tumor growth(+); PMID 31186064
